pelvic urethra
Mus musculus, Alliance of Genome Resources curated wild-type expression

The pelvic urethra (PLUR) (TS:21-TS:22) is comprised of epithelium of pelvic urethra (eplur, subdivided into urogenital sinus ridge (UGS ridge) and rest of epithelium of pelvic urethra), mesenchymal layer of pelvic urethra (mlplur; divided into dorsal and ventral), nerve, developing vasculature, adventitia and from TS:22 muscle layer (muplur; divided into dorsal and ventral). Pelvic urethra is a part of the urinary system and is part of the urethra. The epithelium of pelvic urethra is contiguous with the epithelium of phallic urethra (caudally) and bladder urothelium (cranially). Derived from the caudal urogenital sinus (TS:20). Becomes the pelvic urethra of male/female from TS:23.

Identifier: EMAPA:30903
Parent terms: part of urogenital sinus; part of urethra; part of lower urogenital tract
Child terms with annotated genes: pelvic urethra of male (296); pelvic urethra of female (279); epithelium of pelvic urethra (80); mesenchymal layer of pelvic urethra (29); muscle layer of pelvic urethra (4); nerve of pelvic urethra (1); developing vasculature of pelvic urethra (2)
Aspect: anatomical structure
Further genes annotated only to more specific terms: 392

Genes expressed here (55):
- 4933438K21Rik (RIKEN cDNA 4933438K21 gene): (TS21, RNA in situ)
- Aicda (activation-induced cytidine deaminase): (TS22, RNA in situ) PMID:23920106
- Aldh1a2 (aldehyde dehydrogenase family 1, subfamily A2): (TS21, RNA in situ)
- Apobec2 (apolipoprotein B mRNA editing enzyme, catalytic polypeptide 2): (TS22, RNA in situ) PMID:23920106
- Apobec3 (apolipoprotein B mRNA editing enzyme, catalytic polypeptide 3): (TS22, RNA in situ) PMID:23920106
- Axin2 (axin 2): (TS22, RNA in situ)
- Bmp4 (bone morphogenetic protein 4): (TS21, RNA in situ)
- Chd2 (chromodomain helicase DNA binding protein 2): (TS22, RNA in situ) PMID:23920106
- Dnmt1 (DNA methyltransferase 1): (TS22, RNA in situ); (TS22, RNA in situ) PMID:23920106
- Dnmt3a (DNA methyltransferase 3A): (TS22, RNA in situ); (TS22, RNA in situ) PMID:23920106
- Dnmt3b (DNA methyltransferase 3B): (TS22, RNA in situ); (TS22, RNA in situ) PMID:23920106
- Elk3 (ETS transcription factor ELK3): (TS21, RNA in situ)
- Ets1 (Ets proto-oncogene 1, transcription factor): (TS21, RNA in situ)
- Etv4 (ets variant 4): (TS21, RNA in situ)
- Fgf10 (fibroblast growth factor 10): (TS21, RNA in situ)
- Foxa1 (forkhead box A1): (TS21, RNA in situ)
- Foxk1 (forkhead box K1): (TS21, RNA in situ)
- Fzd4 (frizzled class receptor 4): (TS21, RNA in situ)
- Gfra1 (glial cell line derived neurotrophic factor family receptor alpha 1): (TS21, RNA in situ)
- Grid2 (glutamate receptor, ionotropic, delta 2): (TS21, RNA in situ)
- Gucy1a1 (guanylate cyclase 1, soluble, alpha 1): (TS21, RNA in situ)
- Hoxa13 (homeobox A13): (TS21, RNA in situ)
- Hoxd13 (homeobox D13): (TS21, RNA in situ)
- Irs4 (insulin receptor substrate 4): (TS21, RNA in situ)
- Kdm1a (lysine (K)-specific demethylase 1A): (TS22, RNA in situ)
- Krt13 (keratin 13): (TS28, immunohistochemistry) PMID:25968320
- Krt14 (keratin 14): (TS28, immunohistochemistry) PMID:25968320
- Krt5 (keratin 5): (TS28, immunohistochemistry) PMID:25968320
- Lef1 (lymphoid enhancer binding factor 1): (TS21, RNA in situ)
- Mbd2 (methyl-CpG binding domain protein 2): (TS22, RNA in situ); (TS22, RNA in situ) PMID:23920106
- Mbd4 (methyl-CpG binding domain protein 4): (TS22, RNA in situ) PMID:23920106
- Mlh1 (mutL homolog 1): (TS22, RNA in situ) PMID:23920106
- Msh2 (mutS homolog 2): (TS22, RNA in situ) PMID:23920106
- Nr3c1 (nuclear receptor subfamily 3, group C, member 1): (TS21, RNA in situ)
- Peg3 (paternally expressed 3): (TS21, RNA in situ)
- Pms2 (PMS1 homolog2, mismatch repair system component): (TS22, RNA in situ) PMID:23920106
- Prrx1 (paired related homeobox 1): (TS21, RNA in situ)
- Ptch1 (patched 1): (TS22, RNA in situ)
- Rarg (retinoic acid receptor, gamma): (TS21, RNA in situ)
- Ret (ret proto-oncogene): (TS21, RNA in situ)
- Robo2 (roundabout guidance receptor 2): (TS21, RNA in situ)
- Shh (sonic hedgehog signaling molecule): (TS21, RNA in situ) PMID:17202190
- Slit2 (slit guidance ligand 2): (TS21, RNA in situ)
- Smug1 (single-strand selective monofunctional uracil DNA glycosylase): (TS22, RNA in situ) PMID:23920106
- Sox11 (SRY (sex determining region Y)-box 11): (TS21, RNA in situ)
- Srd5a2 (steroid 5 alpha-reductase 2): (TS22, RNA in situ)
- Tdg (thymine DNA glycosylase): (TS22, RNA in situ) PMID:23920106
- Tet1 (tet methylcytosine dioxygenase 1): (TS22, RNA in situ) PMID:23920106
- Tet2 (tet methylcytosine dioxygenase 2): (TS22, RNA in situ) PMID:23920106
- Tet3 (tet methylcytosine dioxygenase 3): (TS22, RNA in situ) PMID:23920106
- Ung (uracil DNA glycosylase): (TS22, RNA in situ) PMID:23920106
- Wif1 (Wnt inhibitory factor 1): (TS22, RNA in situ)
- Wnt4 (WNT family member 4): (TS21, RNA in situ)
- Wnt5a (WNT family member 5A): (TS21, RNA in situ)
- Zim1 (zinc finger, imprinted 1): (TS21, RNA in situ)
